Transcription factor: ZNF474 (zinc finger protein 474)
Species: Homo sapiens
Database: ChEA3, Enrichr query co-occurrence library
Content: the 300 genes that most often appear with the factor in gene lists submitted for enrichment analysis

Co-occurring genes (296):
CPA4 DLEC1 CXCL10 VSIG2 TINAGL1 FOS RGS18 EGR1 TPPP3 DNAI3 CIMAP3 PLPPR3 FGFR1 CADPS2 ENKUR PACRG CCN2 CFAP47 SERPINE1 LOXL2 LOX AURKB DUSP6 RRAD TEKT2
SPAG17 ADAMTS1 FMO4 EFEMP1 DNAH5 ERICH3 ALPK2 DUSP12 DRC1 RGS2 TNS1 ANKRD1 SPATA18 C3 ADTRP DDIT4 HDAC9 DNAH11 EPHA3 PSMA7 ZBBX VWA3B GEM IGFBP5 SERPINB8
ABCA1 ATF3 ARMC3 LRRIQ1 NPRL3 BTF3P11 CD36 IL6 AQP1 EFHC2 NR4A2 SEMA3C MMP13 FANK1 CCL2 ANGPTL4 SEMA6A PTP4A3 FHL2 ZMYND10 ROPN1L MAMDC2 ADAM12 DNER CFAP45
OLFML2B LUM IGFBP3 GPNMB EGR2 FOXJ1 PLXNA1 CABCOCO1 DNALI1 TMEM232 HYDIN TTC29 PRDM1 TENM2 EDN1 TGFBI CAPSL RSPH1 DNAI1 NREP CRISPLD1 SFRP2 PXDN FOSB DNAH9
CDHR3 SMIM29 DKK1 LGALS12 KCNJ2 DDR2 PAMR1 NID2 LGALSL FGF13 CCNA1 TXNIP IQUB CDHR4 TEKT1 VCAN MATN2 SPAG6 EPAS1 IFIT3 FAM81B DKK2 SOAT2 CCDC80 CTSS
CXXC1 CRYM RSPH4A DSP HAS2 MAPRE2 TLR5 OLFML2A COL5A1 MELTF VWA3A ARRDC4 SPATA17 DYNLT5 COL4A1 COL1A1 OSER1 CDKN1A MAFB MET CYP26B1 PTHLH AK7 TNFRSF19 MTSS1
FILIP1L ZNF703 TGFB2 ADM STC2 PHLDB2 EFNA5 CCDC146 DNAH6 CHRM3 C1QTNF3 FGF1 FAM216B CHI3L1 VCAM1 CLXN FN1 LIMCH1 TMEM119 NPTX2 COL4A2 HMOX1 POPDC1 MOXD1 C1QTNF1
CEBPD DNAH12 DEPP1 RIBC2 BHLHE40 DUSP4 CFAP263 HAS3 DMD HEY2 PHLDA1 DLK1 CRIM1 PRR16 LDLRAD4 KCNN3 SLC24A3 PDE1C CACNG6 PLOD2 DPYSL2 GAS7 P3H2 ARHGAP42 BMP2
FBN1 VEPH1 HOOK1 DTHD1 MLF2 MKI67 CD200R1 CELSR1 DNAH7 IFI44L CERKL P2RY1 TSPAN2 SLC2A5 EREG SPEF2 EFHB SERPINI1 MME FLNC PBX1 TMEM100 GPR68 OMD RGCC
CREB3L1 TSNAXIP1 CCDC33 NR2F1 CDH6 NME5 GDF15 SLC2A1 KRT7 SYNPO2 PTX3 ASIC2 THSD4 SPSB4 CNN1 SORBS1 VLDLR HHIP EFHC1 HHAT PTGS2 DAPL1 GASK1B LPAR1 TIMP4
ADAM32 CDH23 RORA ITGA2 VGLL3 NCKAP5 CYP21A2 SERPINE2 CNIH3 HECA MECOM STON2 ENPP2 KCNJ15 FSTL3 LAMC2 ACTC1 IFI44 SGK1 LRRC46 EML1 ADGRV1 PROS1 JUN CFH
FBLN5 F2RL1 BAALC COLEC12 PPP1R3C DIAPH3 DPT TFPI SPAG4 HOOK2 FOXA1 PGF SLC7A8 ADGB CFAP126 ODAD1 CFAP65 PRSS12 PTPRD MNS1 TPD52L1
